Organism: Homo sapiens
Source: GTRD 20.06 (part 2 of 3)
Method: at least one ChIP-seq meta-cluster of the factor in the promoter, -1000 to +100 bp from the transcription start site

Bound genes, continued:
HTATSF1, ZNF207, ENSG00000255292, ERCC6L2, AL353708.3, RAB2A, SUGT1P1, DDX3X, AFMID, CBX3, ANAPC2, FAM219B, TRIM27, CENPX, SRSF5, ENSG00000277108, UBIAD1, PLPBP, PPT1, DET1, PPIL6, ABCC3, HSPB9, CEP20, LIX1L-AS1,
GNPAT, ENSG00000230337, PCNX1, WDR59, KIF9, NPM3, DAZAP1, PDPK1, RANBP1, GNAT2, VPS35L, TRIP13, ENSG00000269590, CRKL, ENSG00000248861, CFAP54, AC005332.4, NADK2, MYOZ3, SLC39A13, LBHD1, MAML1, DPH7, RNF24, MAP2K5-DT,
RXRB, THAP7, TCERG1, UQCC3, EPC1, ENSG00000228274, USP5, LINC01399, NSUN2, HIPK1, ENSG00000272410, RUVBL2, RBKS, EEFSEC, CLN3, MYL6B-AS1, AC112907.3, CFAP68, RAI14, C2orf76, GATC, CBX5, EXOG, NELFE, ENSG00000256100,
CBFA2T2, COX8A, PSTK, GINS2, NAA50, BORCS7, HAUS7, OTUB1, SARAF, MRPL49, POLD3, SMC3, YJU2, HADH, LOC112268270, AC242426.2, CDC14A, PSMC5, TRABD-AS1, BCL2L10, NEMP1, ISG15, RREB1, PCCA, ALDH9A1,
NDUFB5, SNX8, LINC02453, EGLN2, COPS3, ENSG00000260213, PUF60, LINC02872, ATG12, CHAF1A, ENSG00000105793, IKZF5, SLC31A2, SDHC, OSBP, MUS81, CAB39L, ENSG00000224043, CWC15, ULBP2, RLF, DICER1-AS1, SPA17, H2AX, ABHD5,
H2BC26, AL356859.1, SNORD84, VPS33B, WRAP73, RNPC3, ENSG00000279865, DUS2, RAB11A, DICER1, RAB22A, HSD17B6, ALKBH8, C11orf58, PSMC4, LMF1, CDC42SE2, CYP24A1, VEZT, PRKAA1, RNF26, PARP2, ENSG00000223653, LIG1, PPP1R21,
CTNS, CEP350, ENSG00000174840, CARF, TCF3, ZNF594, FASN, YTHDC2, ENSG00000271857, B4GAT1, SLC30A3, CTC1, CBX3P2, KCTD1, SF3B3, STX16-NPEPL1, ENSG00000234509, ENSG00000224616, ENSG00000255198, ARFIP2, SF3A3, FKRP, NLRX1, RAB3GAP1, CDC23,
FOXK1, TSG101, TSPAN19, GTF2H3, DENND6B, PRDM15, EXOC5, NUP153, CERS4, PSMG4, INTU, HPS4, AC108693.2, PAGR1, VPS28, NPM1, GLG1, AC114488.3, CAPN14, GRK3, ZNF19, AZIN1, TIMM10B, NDUFA13, GNL3L,
AAGAB, TRUB2, RSRC2, XPNPEP1, EXOSC8, MED13, MRS2, NAPEPLD, ENSG00000249776, NAA15, PDCD2, ENSG00000279259, TANGO2, ZFAND3, NELFCD, CNPY2, ENSG00000258777, FAM120C, RASA2, ZNF649, TJAP1, SYMPK, RRAGC, AAMP, CASC9,
NOP16, ACACA, BTF3L4, MT-TN, TM2D1, MHENCR, RNF212, CEP126, ZFPL1, ENSG00000255254, ENSG00000267676, FIZ1, ENSG00000271380, TTC9C, GLI3, ZNF711, POLR3C, KLHL28, AL353708.1, RNA5SP21, HNRNPUL2-BSCL2, PUM2, LINC01893, AC109464.1, ENSG00000272921,
SLC35G2, SYNGAP1, DOHH, TPM2, GPN3, DPH3, ARRDC1-AS1, RPS24, BCAS2, ABI2, PCNT, ARAF, NEDD4L, MAP1S, ENSG00000254348, ZNF710, TMX1, CNOT12, AP000347.2, FIS1, LRRC27, AC009118.2, ENSG00000273961, VTA1, DIDO1,
ZMAT1, DGKA, PYGL, SNHG7, SAFB2, AC243571.2, PIH1D2, PIBF1, EEF1A1P23, FAM161B, ENSG00000144455, AC012615.4, NUCKS1, ATP2C1, EXOC6B, POLL, CAMKK1, MAP7D1, HTT-AS, MRFAP1L1, SRP68, MIR4638, TNRC6C, DNAJC21, ATIC,
STX16, SNRNP48, SLC25A36, ENSG00000272916, NFKBIB, PIDD1, SCARNA16, XAB2, PCYOX1L, ENSG00000263809, ENSG00000253695, WRAP53, ADAM11, LRPAP1, KATNB1, TMEM87A, KDM6A, DDX56, ATP5ME, GABPB2, TSSK6, SLC25A51, EXT1, LGALS8, TMEM129,
SLC38A3, ENSG00000283580, ACTR3B, PIGV, CSNK1D, MAN1B1-DT, VARS1, BRD9, RNU6-117P, LARS2, CCDC117, WARS2, HEMK2, KDELR2, SLC35D1, SNW1, GTF2H4, VPS33A, PRMT1, MED19, LOC124902453, GAPDH, TP53BP1, SARS2, NUDT15,
TMEM67, SIN3B, TSNARE1, PSMD8, EIF2B5, POLK, SPEF1, TMEM187, IGHMBP2, EEF1A2, LSM12, RPAIN, MCEE, SKIL, EIF2AK4, CAV2, VPS13D, GTF2H1, SYS1-DBNDD2, ENSG00000253720, TCTN1, LTBR, SLC37A3, INKA2, SUCLG2-DT,
ABCA15P, MRPS15, RNASEH2B, POLDIP3, NUP98, RPL3, KIF3B, SMG1P3, URGCP, RNF138, NR1H3, EIF4B, RIF1, BSDC1, IDH1-AS1, SREK1IP1, TOP2B, ATP6V0C, MIR320A, NOL12, RPL17-C18orf32, CASC3, RSBN1, JPX, RAD52,
ZBTB45, TMEM178B, TIMM21, TCTA, ENSG00000232104, ZNF775, TARS2, ZMIZ2, NBPF12, BCL2, SNORD1C, SLC24A1, FANCI, ENSG00000228791, DPAGT1, MKKS, POFUT4, NUCLEOLIN, SFXN5, BMS1, ZNF195, ARRDC1, HEXIM1, FNTB, ACVR1B,
ENSG00000273674, HAUS5, VMA12, PHF19, CHKB, AL161756.1, MFN1, DHX29, ITGAE, KRT36, UBN2, ZNF461, CAPZA2, XIST, LOC105372705, TMEM245, KLC1, CAAP1, LZIC, UHRF2, RAB24, KYAT1, RNF135, TASOR, NCAM1,
YES1, ENSG00000215067, SSBP4, ENSG00000224311, NFKBIL1, JSRP1, ENSG00000268133, NAGK, KANSL2, NDUFV2, RPS6, RAB11FIP2, FAM167A, SOD1, ARL8B, FARS2, SF3B2, PTCD3, NDOR1, IPO8, DDX17, SYN2, CUEDC1, DYNC2I2, MTHFS,
YTHDF2, KSR1, ENSG00000215440, KMT2B, EXOSC1, RWDD3, CNIH3, NDUFV3, CFAP20DC, CHPT1, POC1A, PRDM8, RBM4B, TP53I11, SWSAP1, ENSG00000260233, TLE5, GNB2, ETF1, BPGM, SPAG16, SETBP1, MIR6089, NXF1, ENSG00000233871,
ATXN2-AS, OIP5-AS1, UXT-AS1, SLC30A9, ENSG00000259467, SMNDC1, STARD3, RPS19BP1, SUPT7L, MRPS30, AL033528.2, PCF11, SLC7A6OS, PAWR, ZNHIT1, EIF4E, MTRF1, TSR3, PKD1L2, SDF2, ENSG00000236519, ENSG00000269307, BANF1, AC110769.2, HINT3,
NCKAP1, CRBN, ZNF211, CACYBP, STYXL1, HDAC4, FAM185A, TTC9, CTBP1, ENSG00000271853, DDX51, SET, MOK, AC104123.1, MARCKS, RPS6KC1, MCM5, RARS1, TIMM17B, INO80E, ENSG00000257800, BECN1, ERMAP, GTF3C2-AS2, TMED5,
C14orf93, OVCA2, UFSP2, ATG5, PYM1, PFDN2, ENSG00000260669, ZNF768, MYDGF, SRSF3, CRYZ, AC009133.4, DANT2, CLIC1, ZNF155, GID4, CCP110, PNKD, LINS1, ZC3H18, TRMT2A, LRRIQ1, MTBP, PAPOLA, ENSG00000245904,
QARS1, GLDC, SOS2, PDIK1L, COPE, NOXO1, KIF1B, ENSG00000259115, SHOC2, CLCN5, DUT-AS1, PHKG2, AMACR, DIPK1A, PIK3R3, ENSG00000283590, MRPS27, PSKH1, ENSG00000254732, MAFK, MRPL39, MTA1, VPS26B, DNAAF8, AC008686.1,
VAC14, HADHA, ZNF56P, MAD2L1BP, RPH3AL, ZC3H3, SLC35A4, TSC22D2, NME6, STC2, ZCRB1, VPS13B, BZW2, RSPRY1, PPFIA3, ZNF790-AS1, INPP5B, SURF1, FBXO11, NUDT16L1, ENSG00000258728, TRMT61A, SREBF2, ZKSCAN5, ENSG00000275674,
RPIA, METAP1, EEF1D, SLC9A8, UROD, MAP1LC3B, NOXA1, POLR2M, MIR4757, CIAO3, YARS1, SPATA4, ERP29, ZNF559-ZNF177, HMGA1, ARPC3, B3GALT9, MSTO1, C17orf75, PHRF1, GRK3-AS1, PDE6D, TAF15, CDK10, UQCC4,
HEXD, WNK2, YBX3, AC090844.2, PNRC2, DDX42, PPP5C, SLAIN1, RETREG1, TRIM75, AARS2, TBC1D14, NSA2, ENSG00000280426, ZCCHC2, AL138831.1, RHOT2, SKAP2, GTSE1-DT, NDUFAF3, FADS2, SLC22A4, EEF1G, ASXL1, TCEANC2,
SACK1E, CAMKMT, ACBD3, DGKD, ENSG00000239523, BRPF3, RFC1, DBN1, AQP5, ENSG00000233858, LINC01886, ENSG00000228144, MRPL43, GPS1, MRPL36, NRSN2, MEAK7, TERC, NANOS3, NMT1, CCDC107, RNU2-17P, ZFP37, CEP135, ATAD2B,
SCAF1, CSE1L-DT, ZNF649-AS1, MTCO2P30, TM9SF4, AMMECR1, ZEB2-AS1, DPM1, REXO4, VPS39, ZNF282, NSMCE3, MARCHF7, CCNL2, ZKSCAN8, AL023803.3, IARS1, PTH1R, METTL9, LRRC8D, C1QL1, RN7SL832P, PCNX4-DT, ENSG00000228201, RPL5,
SMARCAL1, CDC45, UBR2, ZNF606-AS1, CFAP52, APLP2, ARMC9, SLC35A3, PNMA2, GYS1, VPS16, CCDC51, ARFGAP2, BLOC1S5, DNAJC8, CD3E, PREB, PRDM1, ZNF821, MAT2B, R3HDM1, AC027335.1, PPAT, SH3RF2, ENSG00000228350,
CSNK2B, HTATIP2, TIPRL, TAF12, KCTD9, OSGEPL1, MRPS24, PRMT5-DT, NHERF1, ANKUB1, MORC4, FUBP3, ANXA2, SRSF7, PSMD3, ARL6IP6, SAMM50, EXOC2, DKC1, GLYCTK, NAP1L4, ST7L, RNU6-1276P, WDFY3, NUS1,
ENSG00000271335, B4GAT1-DT, NDRG3, LLPH-DT, WDR82, HARBI1, SNORD59A, PPRC1, ENSG00000232445, AL139099.4, CLCN3, TRIM23, MAPKAP1, MEMO1, ZNF185, ZNF581, CPNE1, ENSG00000203761, CRLS1, TCTN2, KYAT3, UGDH, AC022113.1, AL359711.2, VWA3B,
ENSG00000260170, NAT9, CXXC5, FERRY3, DNAJC18, SCAMP5, ENSG00000253477, STARD4-AS1, SEC23A-AS1, C15orf40, RPL35A, MIR1289-1, GLT8D2, ENDOV, NDUFS3, TRIM28, MTG1, AQP5-AS1, MTMR2, WDR62, DOK2, HMG20A, SHLD3, RPL21P125, ZNF646,
NDST2, HASPIN, AL160408.2, SYT11, ATP8B1-AS1, NAA16, MRPS31, XPO6, NDUFA2, BSCL2, ENSG00000267120, USP6NL-AS1, SRI, MIR5588, FDX2, PARP10, ARPC1A, WSB2, RPP40, PRSS27, DUS1L, LINC02120, WDR37, ARFRP1, CYB5R3,
ACSS2, PRKAR1A, NUP35, ANKRD49, ENSG00000245112, NUP205, GBA1, RNASEH2A, WDR26, ENSG00000214106, TPT1, PRR29, TWSG1, SSR4, EZR, TTLL12, CDKN1B, RPS26, LLPH, INTS3, AP3S1, RBM5, CALCOCO1, NCAPD2, ESR2,
GTF2F1, RPS15A, INTS11, GIPC1, AL590714.1, TTC23L, AC078850.2, MRPL47, MTHFR, ETFDH, MED27, PXMP2, AC008763.1, ADGRA2, FOXRED1, SUPT4H1, ATXN7, TRIP6, MTMR12, RALBP1, PRSS8, HTT, POLR3A, PPIEL, CRELD2,
UBE2V2, DNAJC13, XRCC1, GTSE1, YTHDF3, LARS1, LINC02614, MRPS11, PI4KB, CCDC91, SF3B5, C2orf42, ZBTB35, LSM5, ZMYM2, U2SURP, TMEM147-AS1, TOMM6, AC009498.1, FPGS, ACSF2, MAPK8IP3, TSPAN4, ALG5, AL357314.1,
USP21, LINC01124, MCL1, DPF3, YIPF6, UBA3, NBPF11, ENSG00000273724, ENSG00000268061, REXO1, SDHAF2, BSN-DT, EMC1, ETHE1, RILP, C16orf95, THRAP3, SFPQ, LAMA3, DBNL, MDP1, PRCC, TMEM200B, FBXO36, AC025766.1,
GNPTAB, ENSG00000244573, WDR11-DT, REEP4, CDC42EP2, TRIM56, COG8, EEF2, TAFAZZIN, EIF2AK1, RAVER2, ZSCAN30, UFD1, OTULINL, EME2, COX7C, TMEM126B, SYDE1, LOC107984643, ENSG00000228327, AURKA, AC106028.2, MTREX, PPP2R1B, CIZ1,
EHMT1, R3HCC1, PFDN4, ISOC1, UBE2N, NEMP2, PCYT2, TRAPPC3, MRPS17, TRAF2, SHLD1, ACP1, CACNA1A, ZNF585A, SPAG5, SF3A1, WASHC2A, FEN1, ENSG00000283352, PLCXD1, NEURL2, SETD4, NDUFS1, ENSG00000176124, ACOX3,
ENSG00000169093, SSNA1, TRIT1, MED13L, MIR4733, FAM131B, PRR12, APTX, APTR, LYRM4, SEPHS1, USP13, TRMU, SMARCD1, KMT2D, USP15, PVR, RPL29, ASF1B, MFAP3, NEUROD6, TTC7A, GBX2, AC098850.2, ENSG00000273784,
C5orf24, BUB1B, OXCT1, DOCK4, KNOP1, MN1, TFB2M, ENSG00000242337, AL132857.1, BDP1, AC068234.3, SLC44A1, AP5S1, ZNF398, DDB2, PAK2, ENSG00000263620, FAM3A, SPPL2A, PEAR1, NPDC1, NBR1, TYW2, ISLR2, GABPA,
ERCC5, ELOA, PIH1D1, GNAI2, CSPP1, FAHD2A, RDH10, C19orf38, KAT7, COA8, CLASP2, RASSF5, ASTE1, HECTD3, HNRNPA0, S100A3, STX18-AS1, ENSG00000268858, SNRNP200, ENSG00000223478, PSMC1, DDX39A, LMNB1, YY1, CHFR,
BATF3, ENSG00000100101, ENSG00000245322, IFT122, ENSG00000261071, ZDHHC11, HSF5, CYB5D1, MIGA2, AL451085.1, STARD6, USP20, ENSG00000250159, EXOC3, COX6A1, SYNRG, WDR48, ENSG00000221990, DNM1, ENSG00000283619, SCMH1, FAM86C2P, ZNF507, IFRD2, NOL6,
SCFD1, ENSG00000204860, E2F3, TRIM11, CNOT1, LGALS8-AS1, TMEM59, CNOT7, ZFAND1, VPS37B, DDX31, AL592166.1, TRNAU1AP, ENSG00000272772, TOR1B, PPME1, MIS18A, AGFG2, GTPBP3, MTTP, MECOM, H4C1, COA3, HSD17B8, SRR,
UBR1, UQCC6, UBE2J2, CARS1, BIRC5, E2F5, SPATA8, TLK2, SRRM1, DHPS, NT5C3A, PDHB, RAB1B, SECISBP2L, TMEM11, AL359258.2, TPRN, STAG1, AC112220.2, ZEB2, NFE2L1, SNU13, DNAJA2-DT, ENSG00000215838, RPL32,
LOC124900554, CCDC28A, MALAT1, TRAK2, DDX54, ATP13A1, DDX23, CTCF, TMEM214, AL357078.1, RDH14, ARHGAP19, ENSG00000232098, ARMH4, PON1, KRTAP2-3, AC127002.2, UBE2G2, EED, ZNF341, RNPS1, ENSA, ALDH1B1, MARCHF6-DT, LRRCC1,
NOPCHAP1, EIF5A, CDK5RAP3, LOC105372295, RUSC1-AS1, MAP3K3, PMF1-BGLAP, GADD45GIP1, ENSG00000256966, ARHGDIA, USP48, RCC1, TAS1R1, AC025287.2, DKK3, BCL2L1, KLHL18, RPL4, FOXK2, C8orf76, AP4E1, ZNF793, CDKN3, BUD13-DT, PTP4A2,
AC005785.1, ZDHHC3, JPH1, AL136309.4, KIN, MKRN1, LYPLAL1-DT, FNDC3A, VPS35, UMPS, NFS1, NDUFB1, CRTC1, ZBED6, COPS5, PARP6, AGBL5, SPAG8, MAP4K1, SNRPA, ABRAXAS2, ASPSCR1, CCDC77, ACSF3, PCID2,
RPF2, MED15, RBM8A, PIGL, ENSG00000272822, SLC38A12, RYR3, ENSG00000280233, MARK3, FBXO3, MNT, USF2, NUBP2, ZNF771, TBC1D17, METTL16, NFYC, AC087241.4, FGD6, ING2, AC137630.3, TANK, ENSG00000139323, SOCS5, ELP1,
TAF11, SLC38A7, MAT2A, EFTUD2, LINC02899, RTTN, LOC115308161, PLCB3, EMG1-1, KARS1, ANP32E, ZNF114, UROS, SLC35B1, UBQLN1-AS1, IZUMO4, TSLIG2, RTCA, ENO1-AS1, TUT4, PIP4K2A, SIRT6, CDCA5, PURG, AP004609.3,
URGCP-MRPS24, AC005342.1, EMC6, TFAM, SF3B4, FNTA, GAPDHP49, PGS1, ENSG00000064489, MTA2, SHARPIN, EFCAB7, FN3KRP, AP2M1, CTU2, ZMAT3, ENSG00000250048, KLHDC9, AL138762.1, LSM11, TUBGCP6, ENSG00000273734, RPPH1, PHF8, BCKDHA,
TOX4, WSB1, POLG-DT, NOSIP, UBR5, ENSG00000266904, COPZ1, OSTC, PIGU, GIGYF2, CASP2, LOC101929609, NKAIN4, RPS7, ATMIN, RNF40, CERS6, GSTM3, IFNGR2, DTYMK, LOC105374642, FBXL2, MRPS18C, NDUFB11, PSMB3,
ZNF189, MIEF1, PMPCA, STAP2, GLYR1, LRRC8A, B3GALT6, ZER1, NUDCD3, RAB7A, TSR1, NDUFA6-DT, TSC2, STARD7, ENSG00000245468, WARS1, SPHK2, RBFOX2, ATAD3B, OSBPL11, ZXDC, LHPP, MCCC2, ENSG00000249494, LRRC14,
WBP2NL, AC025442.1, KPNA5, SUGT1, ENSG00000277694, SNX27, DLG4, VPS9D1, CKS2, SLC36A1, EPM2AIP1, AGAP1, CCDC137, PPCS, RBM15, VDAC2, CCDC25, DNAJB12, YME1L1, ZNF615, TNK2, ZNF830, NDUFAF7, FUZ, CALM3,
MIR4645, AL160291.1, DSN1, ENSG00000267360, CBX6, PARK7, PPP6R2, ATP9B, IQCH, TMEM126A, DHX33, RPA2, YIPF3, ENSG00000218586, ECSIT, CCDC124, LRGUK, POFUT1, USPL1, RFXANK, P4HTM, HDAC4-AS1, BCDIN3D, HIKESHI, SPIN1,
ICAM5, PPP2R3C, HES4, CSRP1, MRPS18B, LYRM7, ZNF544, ARV1, TXNDC12, KIF22, HGH1, FBXW5, AL160271.2, MYL12B, DHX38, HAUS6, ZNFX1, CTNNB1, LYRM2, ENKUR, DLEU2, PEX1, APC, DOLPP1, ZRSR2,
TMEM192, ARHGEF12, ALKBH3, GPS2, STYX, LY6G5C, ATF6, PUDP, HNRNPL, MED8, ENSG00000227543, SLC6A3, MPV17L2, NIFK, LEMD3, AC068205.2, MRPL42, LSM14A, TDRKH, ARHGEF16, YARS2, LOC105376944, TDRKH-AS1, MGA, FOXJ3,
ENSG00000248275, OTUD3, LINC00547, FGFR1OP2, NACAP6, ZNF335, AC020910.5, BPHL, GNB1-DT, ENSG00000271109, HMGXB4, OSBPL9, H3-3A, PRR4, NUP160, KIAA0753, ISCU, CD63, ENSG00000225264, RWDD1, SUPT6H, MITD1, ANKRD13A, CD300LB, MDH2,
LRRC47, DCAF6, CHMP1B2P, SETBP1-DT, SRGAP3, APOLD1, ZNF593, SCYL3, MRPL46, KDM2A, ERCC3, EXOSC7, UBE2E1, SNX16, TROAP, RXRA, DGAT1, IMPDH2, SRSF1, LDHB, ZFP62, ENSG00000251670, TBL3, GLO1, PPP1R7,
DIS3L-AS1, SMG6, MDFIC, ATXN10, TSACC, PAXBP1, LINC00680, DNAJC30, AFTPH, CFAP96, SUCLG1, SGTA, OXLD1, GRAMD1A, SPATA8-AS1, CMC2, TMEM168, CEP250, RAD1, YLPM1, ZDHHC17, RSBN1L, WDR27, ATP6V0A1, RTEL1,
ITFG2-AS1, TSLIG1, C12orf43, PTPMT1, ETV4, CUL4A, SLC68A1, RPS2, DUSP12, DROSHA, TEPSIN, GNL1, VPS29, PRH1-PRR4, FEZ2, ENSG00000278773, PLAA, ZNF148, SDF4, UHMK1, ENSG00000188002, WIPF2, ANXA6, ENSG00000259164, CAV2-DT,
AC068025.1, CSTF2T, EXOC6, PLOD3, HAGH, LAMTOR2, FBXW9, NT5C3B, LRRC4B, MED23, MTND4P6, ATN1, TXNDC15, ENSG00000272205, AP2B1, OXNAD1, USP30, FHOD1, SELENOO, OSBPL6, DTWD2, RAD51B, ATXN7L3, RPS3A, ZDHHC2,
PPA2, KLC4, KATNIP, ZCCHC4, RNASEH1-DT, ZC3H11A, PCNX2, IP6K2, SOCS3, PRMT7, CAPN15, APEX1, ENSG00000279605, RPS12, COG1, ASAP1, GRPEL1, CPT1A, PRPSAP1, HNRNPR, SMG5, PPIH, HNRNPM, KDELR1, PTBP1,
UBL4A, PPP2R3B, DHFR, JMJD6, BMI1, TSEN15, PDCD5, UBE3C, ABHD14B, SIPA1L3, ZNF274, ARAP1, CEP72, SNORD15A, ELL, RPL17, MBIP, DIAPH1-AS1, ENSG00000245281, GTPBP1, METTL17, ZNF227, PHKB, H1-0, DUT,
SNORD42B, RASA1, RAB42, ANKHD1-EIF4EBP3, DBIL5P, LNPK, ENSG00000254762, SAFB, PLK4, CXXC1, NAA40, ZMAT5, OAZ1, ATF1, ENSG00000228043, CRYL1, ENSG00000124224, NDUFB9, DDX21, PNN, FGD5-AS1, SLC23A2, MRPS14, RBM48, POLR2E,
TAF1D, NPR3, LEO1, SIAE, NSD3, ENSG00000249085, BCKDHB, BLTP2, FAM228B, RHOBTB2-AS1, ZNF511, SLC25A5, CRAMP1, TGFB1I1, H2AC25, ENSG00000228293, ABHD14A, SRSF2, RCAN1, CCDC126, ZC3H4, NME7, BCCIP, MRPL27, HSF1,
ENSG00000136315, PDE4A, ADAM19, TOP1MT, CXorf65, MST1, PEX13, ISCA1, GUCD1, AL139035.1, BUD13, ATOX1, KLF13, MRTO4, LOC127814295, SNTB2, GCLC, EDC3, MIR3913-1, TBCC, ENSG00000258017, RPL21, ENSG00000196096, UBAC2, METAP1D,
AKAP3, BROX, CCT2, RBM12, ZC3H6, MAP2K4P1, DDX1, CRADD, RPE, SMIM20, WAC, PEX14, TGFBR3L, ENSG00000258082, ST3GAL4, AC118553.1, POLR1H, AK6, C19orf47, RNF150, TST, TTLL3, LEMD2, FBXO24, ACOT13,
KGD4, PREPL, MTCO1P30, SRD5A1, ATF4, BAZ2A, SUCLA2-AS1, LOC124909376, ZNF582, VPS51, MTCH1, HNRNPH1, ENSG00000252139, RBM22, ZMAT2, FBXO46, CLTC, LPCAT4, HSP90AB1, CRY2, NARF, MPZL1, ALDH18A1, SMIM7, RHBDD3,
LINC02987, GRK4, LSM10, CDC37, ATPAF1, LMF2, TRMT112, DDOST, DYNLT1, FAM193B, BMP8B, ATE1, JADE1, ZNF300, TREX2, NASP, MRPL2, NARS1, TK1, RER1, ENSG00000280129, PPP4R1, VIRMA, PLAGL2, AC242426.3,
CRYZL1, MRPL32, SERINC1, AC084018.2, RGS5, AC015802.4, RAN, NCBP2, XRRA1, TUBA1A, RNU7-161P, INTS13, CHSY1, USP40, SDHB, MAN2C1, PIK3C2A, SMIM12, SSR1, ENSG00000246334, RNF227, LYPLAL1, CRTC2, GANC, ENSG00000279691,
CD99P1, NSMF, TMEM25, NMNAT1, MPPED2, EIF4A2, ZNF394, SEPTIN7, EMC10, ENSG00000278013, ELOB, NCOR1, RANGAP1, MCU, UTP15, DENND4A, HAT1, FAM76B, MIX23, U2SURP-AS1, SSBP1, FRG1HP, RFT1, CREBBP, FIBP,
AMZ1, ENSG00000251137, DAP3, RABL3, SERINC4, PRKCH, BOLA1, RPL14, LMAN2L, GEMIN6, ECI1, ASH2L, HELQ, NT5C, MEA1, TAF4, URB2, KLHL11, LBX2, PSMD2, RING1, PPP2R5C, ENSG00000260219, ZNF551, TAB1,
VKORC1, LRRC37B, LRRC41, SLC43A3, LOC105370947, PACRG, GET3, FAM86DP, ZNF592, SPTSSA, TTC19, MRPL34, AC074044.1, ENSG00000227382, SYNCRIP, GALT, YBX1, MDN1, CENPE, SKIC2, MRPS25, Z82244.2, LONRF1, DMXL1, ENSG00000229539,
MSH5-SAPCD1, BORCS8, HSPA5, FAM86HP, MAVS, HNRNPAB, MIR6790, AC005523.1, PPP2CA, PRRC2C, RBM26, MAN1B1, SDHAF1, STX8, TMEM35B, EMC3, LOC100420683, CFAP184, CDC42BPB, PWWP2A, ATP6V1G1, RPS15, SKIC8, TMBIM4, ARL6IP1,
MRPL40, CD27-AS1, SLC14A2, NARF-AS2, SMCR8, SYP, BLTP3B, CCDC66, NUDT16-DT, MARS1, AC233992.3, NLGN2, RNF145, MYO19, IDH3B, NIPSNAP2, RECQL5, LATS1, ARPIN-AP3S2, LRP6, GPHN, PSMB5, CYB5B, ENSG00000224467, CFAP300,
LYPLA1, MIR301B, PPP1R15B, AC091946.1, RAC1, CHAMP1, AC096649.1, SPCS1, HDAC8, ACADM, ENSG00000259786, ENSG00000260103, TUBGCP3, ENSG00000260519, SRP72, GEMIN2, MAP3K13, AC005229.4, ENSG00000212127, NDUFA7, DEK, ENSG00000267191, LTBP4, AAMDC, AC125494.1,
NAPRT, RBM33-DT, GLTC1, NOL11, AC007881.3, FAM162A, HEXIM2, INTS9, LOC101928053, SCUBE1, ARFGEF1, LINC01411, PSMD12, QRSL1, NCOA3, RN7SL37P, WDR7, PYCR3, USP28, MED24, NUTM1, DCLRE1A, IPO13, CCNT1, PPP6R3,
LGI3, TMEM223, NOC2L, VPS33B-DT, NET1, KDM4C, PPP1R8, IFT20, MTPAP, THOC2, ZNF513, TANGO6, AC011468.5, FZR1, ENSG00000280186, CENPL, ENSG00000272888, RPL26L1-AS1, GSPT1, ENSG00000279430, ENTPD3-AS1, TUB, FAM21EP, HSD17B10, ENSG00000256028,
RANBP3, RRAGC-DT, DPY19L4, ST3GAL3, TFAP2E-AS1, XPO4, SERHL2, RECQL, CDC42, SNX5, ENSG00000233509, ZBED3, COPS7A, CCDC163, PPIL4, UBE3A, BCAR3, KRR1, ENSG00000181222, AP000936.1, TUBA4A, CCDC121, CCM2, ENSG00000253603, MYL6B,
LEPROTL1, MACROD1, ZNF594-DT, ZFP91, HYCC2, PEX6, C17orf113, COQ9, XPO7, ENSG00000258790, NSMCE4A, DGCR2, PPP2R2A, SHPRH, MAN1C1, COQ5, MAST2, BAX, HAUS5-DT, GSDMC, C1orf198, PACSIN3, UBE2V1, HDLBP, ACP2,
TBC1D22B, ENSG00000260806, ENSG00000267416, AC004771.4, MIB2, MAPK6, CHMP5, CSTF3, ZFYVE26, PIAS4, MED29, MEIS2, EXD3, SMARCA4, ZBED5, C17orf100, DMGDH, UBXN11, SART1, DLG1, ARMC3, UBN1, ARHGAP19-SLIT1, USP31, LTBP2,
TIGAR, NAPA, LITATS1, LNCATV, TMEM208, ACIN1, ENSG00000223725, AKIRIN2, PPWD1, NCK1-DT, RPLP0, PCIF1, ARID4A, LINC03146, HSPA13, DCTN3, YWHAQ, EPC1-AS1, TNKS, UBXN4, HIRA, TSR2, TSHZ2, CERS5, ATG4B,
ALKBH1, OLFML2A, UNC13B, CNNM3, HMGB1, SDHD, ENSG00000230555, CHMP1A, PCGF1, ATF6B, CLPTM1L, ORC1, LTAP1, MPDU1, AUH, RAB1A, ETAA1, ACOT8, MRPL33, CDIPT, OSGEP, CCDC12, ZBED11, RSAD1, HEXA-AS1,
KLHL24, FBXO2, CHRAC1, PYROXD2, TWF1, ZNF514, ARFGAP3, IRAK1BP1, EME1, EPS15L1, AC135050.4, YEATS4, PSCA, GSTP1, PPP6C, AFG1L, EWSR1, ENSG00000256500, AL137856.1, GATAD2B, PISD, ZNF143-AS1, SUCLG2, SERF2, PMM1

Factor: YY2 (YY2 transcription factor)
